# TBX3 (T-box transcription factor 3)

Organism: Homo sapiens
Source: ChEA3 tissue library, circulatory
Content: genes co-expressed with the factor in samples of this tissue

Co-expressed genes (300):
GFPT2, TGFBI, ASPH, ARHGEF40, IRS1, MBOAT2, ANTXR2, CDH2, RHOBTB3, HAS2, DRP2, PID1, GLI2, HS3ST3A1, PAPPA, ASB1, SIPA1L1, TFPI2, ZNF560, TIMP3, CLMP, SEMA3C, GALNT12, TRIM61, DNAJC22,
CCDC89, PGRMC1, BDKRB1, RP11-8H2.1, DCBLD2, CALU, EPG5, MACROH2A2, LRP12, ZFHX4, MYH13, LGALS3BP, TPBG, CYB5R2, SPATA9, FGF5, FAM180A, MXRA8, CH17-472G23.1, MAP1A, ALDH1A3, ADAMTS12, SUPT20HL1, IL11, SGPP1,
SLC4A4, CLEC11A, IL33, FOXD1, SLAMF9, TMEM200A, TUSC3, ADPGK, FERMT1, RFX8, EMILIN1, ATP13A3, MFAP5, LIF, RP11-29H23.5, TPST1, CDH6, ARSK, DMRT2, CREB3L1, COL1A2, CNIH3, BAG2, SHC3, CHPF,
NBPF10, NIPAL1, GLYATL1P2, ITGA4, SH3KBP1, RGS4, CD44, ABTB3, KDELR3, HAND2, MRAS, SEC14L2, ADCY7, NMNAT2, AFP, KNDC1, FGF2, SPRED1, TTPAL, INHBA, NOTCH2, LOXL1, TMEM131, EXT2, CTSLP1,
TSPAN13, SPRED2, TCF21, PDC, TSHZ3, PAPSS2, BRSK1, ENTPD7, SLC35D1, LOX, LARP6, TEAD3, B4GALT4, AC010091.1, SMIM3, XYLT1, RAB7B, MCFD2, ANXA10, YIPF5, TAF13, ADAMTS2, XXBAC-BPG541D20.6, MMP14, XXBAC-BCX360G3.2,
XXBAC-BPG554J19.2, MAP9, PCDHGB5, CBR1, BACE1, CD200, ZIK1, GRAMD2B, ACOX2, WSB2, CKAP4, SERTM2, OSTM1, IGFBP6, MRC2, KY, ANGPT1, VASN, TEAD1, JKAMP, CXCL1, CACNG7, AC007389.1, RP11-404P21.8, KCNQ5,
ANXA5, SCARF2, VCAN, UST, ERLEC1, SH3RF1, SLC9A7, ZKSCAN7, OSMR, RARG, ADAM12, SEMA7A, ADAM19, PRSS12, KLHL21, TAGLN3, CLDN12, RECK, KDM1B, RP11-673E1.3, GLIPR1, ERLIN2, AC026369.1, PIP4P2, HGF,
C12orf75, MYADM, SOWAHC, ITM2C, ACTBL2, PTGES, TMEM87B, NEK7, THY1, RP11-411G2.1, RDH10, PF4, FAM168A, C11orf24, FZD7, CCIN, BAIAP2L2, ST3GAL1, SLC16A9, SLC13A3, GLYATL1, EGFR, PIK3R2, COL1A1, RAB3A,
TIMP1, ZHX3, DEPDC7, MTCL3, ICAM5, LAYN, FKBP10, RAB3B, C6orf89, BCL2L2, FAM167A, STK39, SNX24, GPR150, COL6A3, GATA4, SERTAD2, UAP1, PCDHGA12, CACNG8, PRRX1, GLIS1, NTNG2, ROBO1, MEAK7,
RIPK2, HFE, B3GNT9, NDFIP2, GUCY2F, LMO7, NPTN, NAP1L3, TRPV2, IGF2R, SLC20A1, MICAL2, FMN2, SUSD4, GLYATL2, HLCS, TNS3, ALDH1L2, PAQR9, KCNG1, CIMAP1C, STRADB, SRXN1, EXT1, RPL29P19,
CAPRIN2, TBX2, WNT5A, SELENOT, UMAD1, HCG4, FKTN, CYGB, MEIS3, ATXN10, HAPLN4, RAB31, WT1, SNX30, EPDR1, FBXL21P, SLC6A15, PPIEL, NUDT12, CCDC136, NUS1, PCDHGC3, PCDHGC5, RP11-301M17.1, CORO2B,
KRABD1, ZNF703, OR7E12P, ZNF804A, NCEH1, CDH10, ARHGAP1, B4GALT1, APPL2, DIPK1A, C10orf90, STAM, HIF1AN, XG, RCN3, IL1B, MFAP3L, SNAI2, MAGEE1, ARF4, ACO1, MACIR, CDC42EP4, SERPINI1, ADAM21
